Organism: Gallus gallus
Source: Gene Ontology annotations
Aspect: biological process
Evidence codes: IBA biological aspect of ancestor; IEA electronic annotation; NAS non-traceable author statement; TAS traceable author statement

Genes annotated directly (7):
- PCK2 (phosphoenolpyruvate carboxykinase 2, mitochondrial): involved in, TAS PMID:14653465; TAS PMID:2918403; NAS PMID:8399801; TAS PMID:9039828
- DGKQ (diacylglycerol kinase theta): involved in, IEA
- PCK1 (phosphoenolpyruvate carboxykinase 1): involved in, TAS PMID:14653465; TAS PMID:2918403; TAS PMID:9039828
- GNMT (glycine N-methyltransferase): involved in, IBA
- OGT (O-linked N-acetylglucosamine (GlcNAc) transferase): involved in, IEA
- FBP1 (fructose-bisphosphatase 1): involved in, IEA
- TCF7L2 (transcription factor 7-like 2 (T-cell specific, HMG-box)): involved in, IBA

Further genes annotated to more specific terms (15):
EP300, PGP, PRKAG2, KAT2A, CTDSPL2, ARPP19, PRKAG1, SIRT1, CRY1, GCG, FAM132A, SIK1, FOXO1, DDB1, GCK

GO term: regulation of gluconeogenesis
Any process that modulates the frequency, rate or extent of gluconeogenesis, the formation of glucose from noncarbohydrate precursors, such as pyruvate, amino acids and glycerol.
Identifier: GO:0006111
Parent terms: is a regulation of glucose metabolic process; is a regulation of carbohydrate biosynthetic process
Regulates: regulates gluconeogenesis
Child terms with annotated genes: negative regulation of gluconeogenesis (7); positive regulation of gluconeogenesis (10)
